Regulator: MZF1 (myeloid zinc finger 1)
Species: Homo sapiens
Database: RegNetwork

Targets (665):
ABCA2, ACADVL, ACD, ACTR3, ACVR2B-AS1, ADAM10, ADAMTS8, ADCY10, AEBP2, AHDC1, AIF1L, AJUBA, AKAP1, ALDH4A1, ALKBH5, AMPD3, ANKRD13C-DT, ANKRD27, ANKRD52, ANKS1A, AP1G2, APBB1, APC, AQP1, ARF3,
ARHGAP30, ARHGAP45, ARID1A, ARMCX3, ARRB2, ASH1L, ATF7, ATG9B, ATP1A2, ATP1B4, ATP6V1G2, ATP6V1G2-DDX39B, AXL, BACE1, BACE2, BAHCC1, BAHD1, BASP1, BBIP1, BBS1, BCAM, BCL11B, BCL9, BCOR, BHLHE40,
BLMH, BOLL, BRD2, BRSK1, BRSK2, C14orf119, C1orf21, C1QL4, C3orf62, C4A, C4B, C4B_2, C6orf62, CACNA1C, CACNA1E, CACNA1G-AS1, CACNB3, CACNG8, CADM3-AS1, CAMK2N2, CASQ1, CASZ1, CBX3, CBX6, CCDC24,
CCDC71, CCDC71L, CCDC9B, CCND1, CCNE1, CD34, CDC40, CDC42SE1, CDH2, CDK5, CEMIP2, CFTR, CHASERR, CHAT, CHD3, CHKB-DT, CHST15, CIC, CISD3, CITED2, CKS1B, CLDN15, CLIP3, CLOCK, CNOT6,
CNTFR, CNTN1, CNTNAP5, COLEC12, COPZ2, COXFA4L2, CPEB3, CRHR1, CRIM1-DT, CSDE1, CSK, CSMD3, CTBP2, CTDNEP1, CTDSPL2, CTNNA2, CUEDC1, CXorf65, CYB5D1, CYSRT1, CYTH3, DACT3, DBP, DCAF5, DCAF6,
DCHS1, DCTN1, DDX5, DDX6, DENND4A, DGKH, DGKI, DGKZ, DIO3OS, DKFZP434A062, DLEU2, DLG2, DLG3, DLG4, DLL3, DLX4, DMPK, DMRTA2, DNAJB14, DNAJB5, DPY30, DPYSL4, DVL2, DYRK2, EBAG9,
EEF1G, EFNA1, EFNA4, EHBP1, EHF, EHMT2, EIF4G3, EIF5B, ELOC, ELOVL6, EN2, ENOPH1, ENOX1, EPM2AIP1, EPS8L1, ERBB2, EYA1, FAM117A, FAM117B, FAM131A, FAM131B, FAM171A2, FAM171B, FAM181A, FAM221B,
FAM43B, FAM53C, FBXL16, FES, FGF16, FGF5, FHL3, FIGNL2, FLNC, FOXA2, FOXG1, FOXJ2, FOXO1, FOXP2, FOXP3, FRRS1L, G6PC3, GABBR1, GAP43, GARIN3, GART, GFOD2, GFRA1, GGN, GGNBP2,
GLRA4, GMEB2, GNB1, GON4L, GPC6, GPR162, GRHL2, GRIA1, GRIK5, GRIN1, GRIN2C, GRIN2D, GRK5, GRM8, H19, H2AZ1, H3-3B, HBP1, HDAC2, HIC2, HIVEP1, HNRNPA3, HNRNPAB, HNRNPK, HNRNPUL1,
HOTAIR, HOTTIP, HOXA-AS3, HOXA11, HOXA3, HOXA4, HOXB-AS3, HOXB1, HOXC12, HOXC13, HOXC5, HOXC6, HP1BP3, HR, HRH3, HSPBP1, HTR1A, ICAM1, ICAM4, ICAM5, IFT80, IGF1R, IGFBP2, IGFN1, IL11,
ILF3-DT, INPP5B, INSM1, INTS9, IRGQ, IRX4, IRX5, ITGA5, ITGA7, ITGB7, JADE2, JPT1, JUNB, KANK2, KANSL1-AS1, KAT5, KAT6B, KCNC1, KCNH2, KCNJ3, KCNJ9, KCNK12, KCNQ4, KCNS2, KCNS3,
KCNV1, KCTD15, KDELR1, KDM4A, KDM4A-AS1, KDM6B, KIAA0319L, KLF7, KLHDC3, KLHL3, KLHL4, KLK13, KMT2C, KRCC1, KRT34, LARP4, LBX1-AS1, LCOR, LCORL, LDOC1, LGR6, LHX2, LHX4, LHX6, LIF,
LIMD2, LIN28A, LINC00028, LINC00919, LINC01126, LINC01551, LNCOC1, LOC100130899, LOC100240735, LOC100288748, LOC283856, LOC284395, LOC729970, LOX, LPP, LRATD2, LRRC41, LRRC42, LRRC55, LSP1, LTBP4, LUC7L3, LYPLA2, LYRM1, MACO1,
MADD, MAGED1, MALL, MAML2, MAN2A1, MAN2C1, MAP2K4P1, MAP4K1, MAP7D1, MAPRE3, MAPT-AS1, MARCHF1, MARCKS, MAZ, MBD2, MCU, MECOM, MEF2D, MEGF8, MEIS2, MEN1, MEX3A, MGA, MID1, MIR124-1,
MIR124-2HG, MIR1247, MIR125A, MIR130A, MIR152, MIR1538, MIR1915, MIR1915HG, MIR2113, MIR219A1, MIR22, MIR22HG, MIR3183, MIR3197, MIR378D2, MIR4254, MIR4444-1, MIR4500HG, MIR4523, MIR4530, MIR4684, MIR4685, MIR4734, MIR483, MIR548AO,
MIR5584, MIR615, MIR629, MIR671, MIR675, MIR9-1HG, MIR99B, MIRLET7E, MMP2, MMP28, MORC2, MOSMO, MOV10, MPPED2, MRC2, MROH7, MROH7-TTC4, MRPL14, MRPS18B, MRPS34, MSANTD3, MSI2, MSL2, MSX1, MTA2,
MTF1, MUS81, MXI1, MXRA8, MYLIP, MYLK-AS1, MYO1C, MYOCD, MYRF, MZF1, NAB2, NALF2, NAV2, NCALD, NCAN, NCCRP1, NDRG2, NDUFB11, NELL2, NEUROD2, NEUROG2, NEXMIF, NFRKB, NFYC-AS1, NGF,
NGFR, NLGN2, NLK, NLRP12, NME3, NOP10, NOSIP, NOVA2, NR2F1-AS1, NRCAM, NRIP1, NSD3, NXPH1, OBSL1, OGA, OR4D1, ORAI3, ORC4, OTX2-AS1, OXCT1, PADI1, PALLD, PANTR1, PAPOLA, PAPPA,
PARP11, PARP8, PAX2, PAX7, PBX2, PCBP1-AS1, PCDH19, PCIF1, PCYT1B, PCYT2, PDE4D, PDGFB, PHF12, PHLDB3, PICALM, PIK3R3, PITPNM1, PITX1, PKDCC, PLCXD3, PNKD, POFUT4, POLD4, POLR1HASP, POU2AF3,
POU2F1, POU4F3, PPFIA3, PPIP5K1, PPM1A, PPP1R10, PPP1R12A, PPP4R2, PRCD, PRDM10, PRDM10-DT, PRDM16, PRKAG1, PRKAG2-AS1, PRR3, PRRG3, PRRT2, PURA, QTMAN, RAB11FIP5, RAD23B, RARG, REL, RFX1, RGL2,
RGMA, RGS17, RIMS1, RING1, RMI1, RNF19A, RNF2, RORB, RPL23A, RPRD1A, RREB1, RSRC2, RTBDN, RTN1, RUNDC3A, S100PBP, SAMD14, SAP25, SATB2, SCAND1, SCAP, SCN5A, SEMA4C, SENP1, SENP7,
SEPTIN2, SERPINB2, SERTAD3, SETD2, SGSM2, SH2B3, SH3RF1, SHISA4, SHMT2, SHOX2, SIPA1, SIRPA, SKIL, SLC12A5, SLC16A2, SLC22A17, SLC25A12, SLC2A1, SLC2A4, SLC35E4, SLC4A2, SLC6A13, SLITRK5, SMARCA1, SMARCA4,
SNORA37, SNORD42B, SNORD4A, SOCS4, SOX11, SOX12, SOX15, SOX17, SOX30, SPACA6, SPNS2, SPSB4, SPTBN4, SREK1, SRRM2-AS1, SSUH2, ST3GAL2, ST7-AS1, STAC3, STIP1, STX16, STX16-NPEPL1, SUMO1P3, SUPT16H, SYMPK,
SYNPO2L, SYPL2, SYT3, SYT7, TAB2, TAFA2, TAOK1, TAOK2, TBCC, TBL1X, TBX3, TCEAL5, TCEAL7, TCF4, TCF7L1, TENM3-AS1, TERT, TFAP2D, TFE3, TGFB1, THUMPD3-AS1, TIE1, TLE3, TLX1, TLX1NB,
TM6SF2, TMEM178B, TMEM185B, TMEM253, TMEM256, TMEM256-PLSCR3, TMEM88, TNRC18, TNRC6B, TOX, TPP1, TPT1-AS1, TRERF1, TRIM24, TRIP12, TRPC5, TSHZ1, TSPAN1, TSPOAP1, TTC36, TXNDC12, UBE2D3, UBE2G2, UBE4B, UBP1,
UBQLN4, UNC5A, USF3, USP19, USP34, UTP18, VANGL2, VAX1, VGF, VSTM2L, WAC, WNT6, WNT7B, WNT9B, WRAP53, XPO1, XPO7, XPR1, YBX2, YY1AP1, ZBTB7A, ZBTB7B, ZBTB9, ZFAND2B, ZIC2,
ZIC4, ZMAT1, ZMYM4, ZNF219, ZNF358, ZNF428, ZNF467, ZNF532, ZNF592, ZNF608, ZNF687, ZNF703, ZNF710, ZNF740, ZRANB3
